Organism: Drosophila melanogaster
Source: Alliance of Genome Resources disease annotations
Evidence codes: IEA electronic annotation

Associated genes (1):
- shot (short stop): implicated via orthology, IEA based on MACF1 (Hsa)

Disease: lissencephaly 9 with complex brainstem malformation
A lissencephaly characterized by global developmental delay, impaired intellectual development with poor or absent speech, pachygyria, lissencephaly, and malformation of the brainstem that has material basis in heterozygous mutation in the MACF1 gene on chromosome 1p34.3.
Identifier: DOID:0112228
Synonyms: LIS9; lissencephaly 9; lissencephaly with brainstem hypoplasia; lissencephaly with decussation defect; posterior-predominant lissencephaly-broad flat pons and medulla-midline crossing defects syndrome; spectraplakinopathy type I
Parent terms: is a lissencephaly; is a autosomal dominant disease
